Disease: autosomal dominant nonsyndromic deafness 12
Species: Caenorhabditis elegans
Database: Alliance of Genome Resources disease annotations
Description: An autosomal dominant nonsyndromic deafness that is characterized by prelingual onset and mid-frequency hearing loss and has material basis in mutation in the TECTA gene on chromosome 11q23.
Identifier: DOID:0110544
Synonyms: autosomal dominant deafness 12; autosomal dominant deafness 8; autosomal dominant deafness 8/12; AUTOSOMAL DOMINANT NONSYNDROMIC HEARING LOSS 12; DFNA12; DFNA8
Parent terms: is a autosomal dominant nonsyndromic deafness
Evidence codes: IEA electronic annotation

Associated genes (1):
- T01D3.6 (IgGFc-binding protein-like): implicated via orthology, IEA based on TECTA (Hsa), Tecta (Mmu)
